# cytoskeleton (GO:0005856)

Organism: Caenorhabditis elegans
Source: WormEnrichr library GO Cellular Component AutoRIF Predicted zscore
Set type: genes predicted for the term from their co-expression with genes already linked to it

Genes (200):
aat-3, aex-3, afd-1, agr-1, ajm-1, alg-1, apa-2, atf-2, atgp-1, attf-4, B0198.3, B0353.1, bam-2, bug-1, C06B8.7, C11E4.6, C14A11.2, C35E7.4, cam-1, cbp-1, cdh-1, cdh-3, cdh-4, cdh-9, cfi-1,
chd-7, che-3, chts-1, clc-8, clec-78, cnt-2, coh-1, col-76, col-99, crb-1, csk-1, cst-2, D2005.6, daf-19, daf-3, ddr-1, ddr-2, deb-1, dep-1, dex-1, dgn-1, dip-2, dlg-1, dpy-21, dys-1,
ebax-1, egl-19, egl-27, egl-30, egl-46, elks-1, ephx-1, F07C6.4, F10G8.8, F11D5.1, F14B4.1, F25F8.1, F26F12.3, F39C12.1, F43B10.1, F46H5.4, F47G4.4, F53B3.3, F53B3.5, F54C8.6, fln-2, fmi-1, fmil-1, frm-3, frm-7,
gap-2, gck-4, gei-4, gei-8, gldi-9, gogo-1, gpb-1, grdn-1, hbl-1, hda-4, hlb-1, hmr-1, jac-1, jmjd-3.1, jph-1, K09F5.6, lad-2, lam-2, ldb-1, let-2, let-526, let-711, lim-8, lin-14, lin-17,
lin-59, lrch-1, lrk-1, lst-6, mab-20, madd-2, magi-1, max-1, mel-11, mig-10, mig-38, mig-6, miz-1, mrck-1, myrf-2, nab-1, ncam-1, ncx-3, nlr-1, osg-1, pac-1, par-1, pis-1, plx-1, plx-2,
pqn-41, pqn-87, ptp-1, ptp-3, ptr-25, R03H10.2, R04E5.8, R09E10.5, rbc-1, rga-2, rga-9, rig-1, rig-3, rin-1, rpm-1, rrc-1, sam-10, sax-3, sax-7, scd-1, sdn-1, set-16, set-19, shn-1, slo-1,
sma-1, sma-9, smp-1, snf-1, spc-1, ssl-1, sup-26, sup-37, syd-1, syd-2, syg-1, syg-2, T28D6.4, tag-278, ten-1, tln-1, toca-1, toe-4, tol-1, ttbk-7, ttx-1, ttyh-1, tub-2, unc-16, unc-33,
unc-34, unc-40, unc-44, unc-53, unc-70, unc-73, unc-83, vab-1, vab-10, vab-15, vab-3, vps-50, W03G11.4, wdfy-3, wdr-62, Y39G10AR.11, Y43F8C.3, Y64G10A.7, Y75B8A.6, Y97E10AR.1, zag-1, zfh-2, zfp-1, ZK287.1, zoo-1
